# TG(22:2(13Z,16Z)/22:0/22:4(7Z,10Z,13Z,16Z))

Organism: Homo sapiens
Source: Harmonizome dataset HMDB Metabolites of Enzymes
Set type: metabolite
Association: protein-metabolite associations by manual literature curation
Measurement: association by literature curation

Genes (34):
APOA1, APOA4, APOA5, APOB, APOC3, APOE, CD36, CEL, CES1, CETP, CPT1A, CPT1B, CPT2, DGAT1, DGAT2, LIPA, LIPC, LIPE, LIPF, LIPG, LPL, MGLL, MOGAT1, MOGAT2, MOGAT3,
MTTP, P4HB, PLB1, PNLIP, PNLIPRP1, PNLIPRP2, PNPLA3, PNPLA4, SLC27A1

Link: http://www.hmdb.ca/metabolites/HMDB54392
